GO term: negative regulation of extracellular matrix assembly
Species: Drosophila melanogaster
Database: Gene Ontology annotations
Description: Any process that stops, prevents or reduces the frequency, rate or extent of extracellular matrix assembly.
Identifier: GO:1901202
Synonyms: down regulation of extracellular matrix assembly; down-regulation of extracellular matrix assembly; downregulation of extracellular matrix assembly
Parent terms: is a regulation of extracellular matrix assembly; is a negative regulation of extracellular matrix organization
Regulates: negatively regulates extracellular matrix assembly
Aspect: biological process
Evidence codes: IMP mutant phenotype

Genes annotated directly (1):
- Mmp2 (Matrix metalloproteinase 2): involved in, IMP PMID:28192468
